short-rib thoracic dysplasia 6 with or without polydactyly
Xenopus tropicalis, Alliance of Genome Resources disease annotations

An asphyxiating thoracic dystrophy that has material basis in homozygous mutation in the NEK1 gene on chromosome 4q33.

Identifier: DOID:0110092
Synonyms: Majewski syndrome; polydactyly with neonatal chondrodystrophy, type 2; polydactyly with neonatal chondrodystrophy, type II; short rib-polydactyly syndrome, type II; short rib-polydactyly syndrome, type IIA; SRPS2A
Parent terms: is a asphyxiating thoracic dystrophy; is a autosomal recessive disease
Evidence codes: IEA electronic annotation

Associated genes (1):
- nek1 (NIMA-related kinase 1): implicated via orthology, IEA based on NEK1 (Hsa)
